# ZIC3 (Zic family zinc finger 3)

Organism: Homo sapiens
Source: ChEA3 tissue library, lymphatic
Content: genes co-expressed with the factor in samples of this tissue

Co-expressed genes (300):
RBM22P13, USP17L9P, BCAR1P1, XXBAC-B33L19.10, TEKTL1, SPATA31E2P, CDC27P1, FAM47DP, RPS26P43, WBP1LP6, PPP1R2C, CT476828.20, DUX4L33, KRT127P, RP11-21I4.2, IQCF4P, RP5-965K10.3, RP11-89B16.2, RP11-300I6.5, CT476828.21, CT476828.5, RP11-136I13.1, RP11-719N22.1, OR10P1, GOLGA6L2,
RP11-212J19.1, CCNHP1, USP17L14P, ANKRD55, LL0XNC01-16G2.1, RP4-583P15.14, PRNT, AC124944.4, CTB-63M22.1, SPATA31D2P, CH507-145C22.2, SNRPCP1, ACER1, RP11-80F22.8, RP6-29D12.2, RP11-565H13.3, RPS12P21, RP11-702C7.2, RP11-345P4.11, TPRX2, AC127383.1, RP11-1003J3.1, PROP1, RP11-692E14.1, RP11-483E23.4,
DRD5P2, SPANXN1, ABC9-43961700F1.1, RP11-960H2.1, KRT18P8, RP11-429O2.1, RP13-150K15.1, RP11-56P9.10, AC012075.1, RESP18, ABHD17AP9, RP11-989E6.11, CEND1P1, OR51N1P, RP11-1149M3.2, RP11-692N5.2, NPAP1P7, AC009299.4, RP11-710E1.1, OR7E25P, RP11-631M6.2, MTND4P1, PHKG1P2, DGAT2L7P, PTP4A1P2,
BEX5, HTR1A, RP1-281H8.3, NKAIN1P1, RP11-493E3.2, OR6D1P, SPZ1, GARIN2, KRASP1, DUX4L26, RP11-361M4.1, HNRNPCP1, RPS15AP27, HHLA2, HOXB1, PPP6R2P1, RP11-19P22.7, RP11-147B8.4, RFPL2, OR1F2P, AHCYP3, CASP1P2, UBTFL3, EOLA1, SAP25,
KRTAP4-12, OTOP2, DYNLL1P6, PNMA5, RCC2P3, RP11-98P2.1, NPIPA3, CH17-248H7.3, AC116050.1, RPL9P8, CKBP1, RPL9P15, UBE2DNL, DUX4L19, CTD-2666L21.3, USP17L11, GUSBP6, RP11-111A24.2, HSD17B7P2, RGCC, RP11-321A17.3, ELK2BP, DEFB112, FGF19, RP11-404K5.2,
ZCCHC12, CBY2, GPR139, GDPD3, RP11-368M16.10, CHMP4BP1, AC073135.4, USP17L2, CCND3P2, AKR1B1P4, CTD-2073O6.1, BCAS2, PBX4, OPN1MW2, OR2Q1P, RP11-438O11.1, RP11-126O22.1, PMFBP1, RP11-432M8.5, CDC27P3, RP11-359P18.8, AQP7P3, SEM1P1, RP11-143E21.1, PGBP,
BRS3, AC027612.1, RP11-293B20.2, RAB41, IFNL2, FEM1AP3, AC004854.5, RP11-466H18.1, RP11-554D14.1, TEDC1, NOSIP, RPSAP14, KHSRPP1, NHLH2, RP11-51F16.8, RP11-313I2.13, RP13-279N23.2, RPL3P4, RPS7P9, RP11-480G7.2, AC005034.2, CDH22, SYNGR4, RP4-583P15.15, RP11-403B2.10,
PAF1, HMGB1P4, PVALEF, RIPK2, PPP1R8P1, CACNG7, AC004556.1, CABYRP1, RP11-344N17.12, RP3-399J4.2, RP11-63K6.5, MAP2K5, IL2, KRT8P45, RP13-122B23.9, CHKB-CPT1B, RP11-216L13.17, AP000647.3, BCAR1P2, SAGE3P, HMGB3P2, AC103564.6, MTND5P4, RP11-696N14.3, OR7E39P,
RP11-578F21.9, RP11-632K21.6, MTND4P10, RPS26P6, SETP20, LYAR, POLR3GL, AC079776.6, ABCD1P3, CPA5, CYP46A4P, RHBDF1P1, RP13-444K19.1, SLC35G4, CCNH, IGHVIII-2-1, HMGB1P18, EVX1, UBALD2, RP11-752P2.2, IMPDH1P4, OR7A15P, HNRNPDLP2, TMEM116, CHCHD4P4,
RP11-241F15.5, RP5-901A4.4, HNRNPA3P10, SIGIRR, LPAR2, CTD-2269E23.2, RPL13AP5, NUP210P1, PPP1R26P5, H2AB2, HMGA1P1, LL0XNC01-221F2.2, MT-ND5, RP11-393N21.1, VN1R31P, RP11-118H4.3, POM121L13P, RPL36AP55, RP11-109E12.4, HMGB3P27, EPGN, LIME1, RP5-1128N12.2, RP11-449J3.3, UBE2V1P10,
VN1R66P, RP1-159A19.3, RP11-344L13.1, KRTAP10-3, RP11-1217F2.9, RP11-152F13.13, S100A5, RP11-212D19.4, SNRPA1, RP11-715F10.6, HMGN2P32, DPEP2, FTH1P15, ADPRM, CTC-352P4.1, AC008155.2, SIRAL2, RHOQP3, FRA10AC1, AF003529.2, HPRT1P3, TRIM51JP, OR4K8P, RP11-546B8.6, COX6A1P2,
RPL36AP43, NPFF, SPMAP1, RPS15P9, TXNDC2, RP11-6B19.3, DEDD2, AREG, RP11-548K12.10, RP11-613F22.7, CYP2A7P1, RP11-515C16.7, GPR32, CRYBG1, RP13-34L8.8, OR51C1, DOK2, POM121L12, TMEM81, RP11-395L14.13, RPL7P4, RP11-380I10.3, OR4A6P, GUCY2D, ANO9
